GSK1059615
Homo sapiens, Harmonizome dataset LINCS KinomeScan Kinase Inhibitor Targets

A thiazolidinone that is the 5-{[4-(pyridin-4-yl)quinolin-6-yl]methylene} derivative of 1,3-thiazolidine-2,4-dione. A PI3K inhibitor (Chemical Entities of Biological Interest Ontology, CHEBI_71955)

Set type: small molecule
Association: kinase-small molecule associations by percent inhibition of kinase by small molecule
Measurement: chemical bioactivity

Genes (56):
- PIK3CA (phosphatidylinositol-4,5-bisphosphate 3-kinase catalytic subunit alpha)
- CLK3 (CDC like kinase 3)
- MAPK15 (mitogen-activated protein kinase 15)
- STK17A (serine/threonine kinase 17a)
- CLK4 (CDC like kinase 4)
- PIK3C2B (phosphatidylinositol-4-phosphate 3-kinase catalytic subunit type 2 beta)
- HIPK2 (homeodomain interacting protein kinase 2)
- MAPKAPK5 (MAPK activated protein kinase 5)
- CLK2 (CDC like kinase 2)
- IRAK1 (interleukin 1 receptor associated kinase 1)
- SLK (STE20 like kinase)
- PI4KB (phosphatidylinositol 4-kinase beta)
- STK17B (serine/threonine kinase 17b)
- STK33 (serine/threonine kinase 33)
- DAPK3 (death associated protein kinase 3)
- AAK1 (AP2 associated kinase 1)
- PIM1 (Pim-1 proto-oncogene, serine/threonine kinase)
- RIOK1 (RIO kinase 1)
- PIM2 (Pim-2 proto-oncogene, serine/threonine kinase)
- HIPK3 (homeodomain interacting protein kinase 3)
- CSNK2A2 (casein kinase 2 alpha 2)
- DYRK1B (dual specificity tyrosine phosphorylation regulated kinase 1B)
- RIOK3 (RIO kinase 3)
- DAPK2 (death associated protein kinase 2)
- CDK7 (cyclin dependent kinase 7)
- BMPR1B (bone morphogenetic protein receptor type 1B)
- CAMKK2 (calcium/calmodulin dependent protein kinase kinase 2)
- MYLK4 (myosin light chain kinase family member 4)
- TSSK1B (testis specific serine kinase 1B)
- CSNK1G3 (casein kinase 1 gamma 3)
- PIM3 (Pim-3 proto-oncogene, serine/threonine kinase)
- CSNK1E (casein kinase 1 epsilon)
- DMPK (DM1 protein kinase)
- TAOK1 (TAO kinase 1)
- CSNK1D (casein kinase 1 delta)
- BMPR2 (bone morphogenetic protein receptor type 2)
- PIK3C2G (phosphatidylinositol-4-phosphate 3-kinase catalytic subunit type 2 gamma)
- HIPK4 (homeodomain interacting protein kinase 4)
- PIP4K2B (phosphatidylinositol-5-phosphate 4-kinase type 2 beta)
- CIT (citron rho-interacting serine/threonine kinase)
- PIK3CD (phosphatidylinositol-4,5-bisphosphate 3-kinase catalytic subunit delta)
- CAMK2A (calcium/calmodulin dependent protein kinase II alpha)
- STK16 (serine/threonine kinase 16)
- DYRK2 (dual specificity tyrosine phosphorylation regulated kinase 2)
- GRK7 (G protein-coupled receptor kinase 7)
- MAP4K2 (mitogen-activated protein kinase kinase kinase kinase 2)
- PHKG2 (phosphorylase kinase catalytic subunit gamma 2)
- DAPK1 (death associated protein kinase 1)
- HIPK1 (homeodomain interacting protein kinase 1)
- PIK3CB (phosphatidylinositol-4,5-bisphosphate 3-kinase catalytic subunit beta)
- CDK8 (cyclin dependent kinase 8)
- AXL (AXL receptor tyrosine kinase)
- CSNK2A1 (casein kinase 2 alpha 1)
- MELK (maternal embryonic leucine zipper kinase)
- CAMK2B (calcium/calmodulin dependent protein kinase II beta)
- CDK15 (cyclin dependent kinase 15)
